# Muscle Skeletal

Organism: Rattus norvegicus
Source: miEAA, miRWalk Organs mature

microRNAs (4):
rno-miR-24-3p, rno-miR-29a-3p, rno-miR-29b-3p, rno-miR-29c-3p
